Organism: Rattus norvegicus
Source: Gene Ontology annotations
Aspect: molecular function
Evidence codes: ISO sequence orthology

Genes annotated directly (1):
- Fem1a (fem-1 homolog A): enables, ISO

GO term: EP4 subtype prostaglandin E2 receptor binding
Binding to an EP4 subtype prostaglandin E2 receptor.
Identifier: GO:0031867
Synonyms: prostanoid EP4 receptor binding
Parent terms: is a prostanoid receptor binding
